Organism: Drosophila melanogaster
Source: FlyEnrichr library GO Biological Process 2018
Set type: genes annotated to a Gene Ontology biological process

Genes (28):
Akt, chico, cnk, Dsor1, foxo, Ilp1, Ilp2, Ilp3, Ilp4, Ilp5, Ilp6, Ilp7, Ilp8, InR, Lnk, Myc, Pdk1, Pi3K21B, Pi3K92E, raptor, Rheb, rictor, rl, S6k, Sik3,
sima, tgo, mTor

Gene list: insulin receptor signaling pathway (GO:0008286)
